# regulation of microtubule nucleation

Organism: Xenopus laevis
Source: Gene Ontology annotations
Aspect: biological process
Evidence codes: NAS non-traceable author statement

Any process that modulates the rate, frequency or extent of microtubule nucleation. Microtubule nucleation is the 'de novo' formation of a microtubule, in which tubulin heterodimers form metastable oligomeric aggregates, some of which go on to support formation of a complete microtubule. Microtubule nucleation usually occurs from a specific site within a cell.

Genes annotated directly (7):
- haus2.L (HAUS augmin like complex subunit 2 L homeolog): acts upstream of or within, NAS PMID:36114186
- haus3l.L (HAUS augmin like complex subunit 3 like L homeolog): acts upstream of or within, NAS PMID:36114186
- haus4.L (HAUS augmin like complex subunit 4 L homeolog): acts upstream of or within, NAS PMID:36114186
- haus5.L (HAUS augmin like complex subunit 5 L homeolog): acts upstream of or within, NAS PMID:36114186
- haus6.L (HAUS augmin like complex subunit 6 L homeolog): acts upstream of or within, NAS PMID:36114186
- haus7.S (HAUS augmin like complex subunit 7 S homeolog): acts upstream of or within, NAS PMID:36114186
- haus8.L (HAUS augmin like complex subunit 8 L homeolog): acts upstream of or within, NAS PMID:36114186

Identifier: GO:0010968
Parent terms: is a regulation of microtubule polymerization
Regulates: regulates microtubule nucleation
